Set: PMC7668614-pone.0242384.s075.xlsx-S18-LN-231-to-1oT-231 Up DN-Gene Symbol
Species: Homo sapiens
Database: Enrichr library Rummagene signatures
Study: PMC7668614
Set type: gene sets mined from supplementary tables of open-access papers
Resource: https://rummagene.com/

Labelled up (1198):
PIN4, FANCD2, TOMM34, BACH1, NAP1L1, ZNF22, ACAP3, TAF7, MAP7D3, RABL3, ZFAND1, DGKD, SET, MDC1, UTP20, VPS13A, RPF2, WDR4, FKBP5, CFAP91, BOP1, L1CAM, ELAC2, KIF2A, EHMT2,
SMAD4, UPRT, TBL3, DHPS, CHML, FOSL1, CDKAL1, TJP1, AFAP1L1, CIT, AFAP1, FEN1, DUT, STON2, CCDC32, PTGR2, HDGFL3, TATDN1, KIF2C, GMNN, REXO2, CALM2, SRRM1, ABCA3, TACSTD2,
DCTPP1, NFAT5, SRSF5, SMC5, SENP5, STIM2, H3-5, RIC8B, XRCC5, RPIA, MTBP, PPT1, AKAP8L, XRCC6, EED, PES1, HDAC4, ABT1, DDX24, SS18, UTP15, JAK2, DAXX, BCL6, CAVIN1,
TK1, TUBB6, PDLIM2, PLXNB2, GTF2B, ARHGAP24, KCNS1, SSRP1, CCNB1, NUP153, TP53, CDC42, IRF7, STK3, REXO1, HJURP, HIRIP3, SLU7, RBPMS, JAM3, U2AF1, MATR3, CSDE1, USP39, PRPF19,
PTX3, HNRNPK, APOBEC3B, SERBP1, RAD54B, CKAP2, SSBP3, FCHSD2, EML4, TEAD3, PRPF4, ZRANB2, DGKZ, SPART, APOBEC3D, GART, PPM1G, KEAP1, MST1R, TFAP2A, RRP1B, DHX33, PSMD2, TRMT1, SAAL1,
RSRC2, SNRNP40, PRPF31, FAM111A, HAUS7, NOG, SMARCB1, FBXO11, TOE1, PTMS, NFATC2, GMPS, DAP, KRT16, NIPBL, METTL14, ERGIC2, SERPINB2, SRBD1, CHEK1, NDC80, SRPK1, ISY1-RAB43, MCAM, TMPO,
ZBTB38, OR5AC1, EIF2AK4, SRSF3, RTKN, NUSAP1, PIAS2, INIP, AATF, KIF20A, RRM2, PKMYT1, NKAPD1, ZMIZ2, MSI2, ZNF593, TPTEP2-CSNK1E, SMYD5, RBIS, ZNF329, CEBPZ, SART1, WDR43, BCL9L, H1-10,
OR6N2, TPST2, TMA16, SGCD, USP11, SUMO2, RBM15, CNN3, LGALS7, GTF2F2, MRPL17, RPP25L, ACSF3, PPP2R5A, GSTT2, EN2, ELAVL1, KIF14, MBD2, ACTN1, EYA3, CBFA2T2, LUZP1, ARL6IP4, COMTD1,
ULBP1, RGL2, DCPS, CHCHD6, STRIP1, SBNO1, WNT10B, QKI, CT45A3, MYL6, WBP4, FHL1, SREK1, FAM32A, KMT2A, ATP11C, NOP58, NCAPG, IVNS1ABP, APEH, H1-4, CEP170, IL6R, SOX9, DNTTIP2,
POLA1, LRRC41, EIF5AL1, RIOK1, S100A7P3, CDC20, SRSF11, TPX2, PTBP2, LBR, HACL2, KDM2A, PPIA, TRAP1, SAP30L, PATL1, ZFP64, RAB12, SUMO3, YWHAH, MRPS18A, SON, COL2A1, AK9, FARP1,
ZCCHC7, WDR3, FAF1, SNRPG, USP13, COX7A2L, TTC3, ANKRD50, LCOR, PUM2, KRI1, NCBP1, POLD3, SETD2, MMACHC, TSPAN4, EWSR1, USP1, TPM4, TSC22D2, NSD3, CTTNBP2, CKB, COL8A1, PYGO2,
RPL39, ABCF1, MSRA, RBM19, TECPR1, LRATD2, CLP1, ZFAT, TECR, TOP2A, CTDSPL2, TNFAIP3, PIEZO1, UBE2C, GTPBP4, PCF11, AMOTL2, ARID4A, CENPQ, DDX17, RAD23A, RFTN1, HDAC2, CAPRIN1, TCF12,
ZFAND3, ATRX, HTATSF1, HNRNPA0, SMARCAL1, MED13L, HMGN2, KRT6B, H2AC19, MOB1A, PRKAR1A, UBLCP1, PUF60, ACOX1, HNRNPU, VRK1, NLE1, BUD13, CCK, NCOA5, FLOT2, FIGNL1, IGBP1, NIFK, DDX49,
NFYC, ZMYM3, UIMC1, POLR1D, ZNF318, NFKB2, UBE2S, ITSN1, ARMC6, FRG1, WDR62, UTP3, LIN54, ADGRG6, SRPRA, PRIM2, DDX5, ARPC1A, WDR74, GSTT2B, METTL2B, MCM6, STXBP6, CLSPN, PWP2,
NOL11, CT45A8, GTSE1, DHFR, WDFY3, MTMR14, RAB38, LANCL2, CAV1, MTRFR, CCDC102A, PAFAH1B2, CSNK1E, LUC7L, GIPC1, KPNA2, CT45A6, MED17, NUMA1, TRIR, PDE1C, IFT81, F3, CHAC2, ALDH7A1,
CHTF18, CDCA5, PTGFRN, MIS18BP1, NET1, BYSL, MRGBP, HNRNPA2B1, MCM2, DNAJB1, USP32, ZCCHC14, SLC48A1, BRF1, GPALPP1, SNRPGP15, ZCCHC9, PPAN-P2RY11, ZNF771, ZMYM1, KIFC1, SAMD1, TBC1D4, ACTR1B, PRKD3,
EPB41L2, OSBPL3, CTBP1, SPTAN1, ATXN2, CCDC82, DHFR2, GGA3, RPF1, RTN4, FBXO44, HNRNPAB, UBE2I, MYL12B, MCM5, FOXM1, GNL3L, ILF3, CYFIP2, PHC2, HNRNPLL, NEDD4L, BCL7A, VN1R17P, CMSS1,
ZNF740, MALT1, ATP5MK, PPIL1, KHDRBS3, RBM7, TTC16, PHF6, PAK1IP1, LIMCH1, THOC1, KNTC1, MYH10, NEIL2, VN1R5, PRR3, SMURF2, DSP, MRPL41, MYL12A, RRP7A, KIF4A, PRIM1, TARS1, CDCA2,
DPP7, CAPN15, PITPNB, ERCC6L, PHF10, BCL2L12, CTU2, FEM1A, PDIA6, SUV39H1, ARID1A, GGH, HMBS, NGDN, RRP36, TEAD1, POLR1F, RFC4, RFXAP, CENPE, ZBBX, LSR, TMBIM6, NR2F2, SACS,
RRP1, ELL, KRT6C, STT3A, CHD4, NR3C1, MIS18A, DPH5, KRT5, DDX39A, CDK20, CEP192, RASA2, SCAF1, GPATCH11, CNBP, DLGAP5, DST, PDCD2L, ZBTB10, NIN, BRWD1, AURKA, ING4, TACC3,
SF3B4, RBM14, ZNHIT6, MEA1, ERH, MSANTD2, PIGO, MRPS12, PGAM5, RAPH1, NUP85, PRC1, IQGAP3, TIPIN, ICAM1, NOP53, SYDE1, VASP, POLE3, EXO1, TUBAL3, POLR1E, KRT6A, CGGBP1, UNG,
PTPN2, PPP4R2, PRKCZ, MRPL39, CCN1, LMNB1, ENTR1, MSH6, KAT8, FBXW11, EIF3G, MPHOSPH10, HMGB2, ITGA6, SNRPD2, MICALL1, MYH9, CCDC85C, RRP15, KHSRP, CDC5L, YJU2B, RB1, CHERP, CD40,
S100A7, MRPL4, SIPA1L3, MORF4L1, PLXNA2, NOP16, TBC1D5, PPAN, CLCN2, PANX1, KRT13, RACGAP1, KLHL34, MRPS28, ARHGAP12, CHORDC1, NDUFB9, USP22, SMC3, ACTL6A, PCBP1, TIMM8B, KIF18A, MT1X, KBTBD3,
ACADVL, CT45A9, RANGAP1, OXCT1, SACK1G, TTN, ALKBH2, UTP4, CEP290, CCNDBP1, CT45A1, NAPG, SRSF1, METTL2A, BSCL2, PFDN1, CWC15, STARD7, PPP1R12A, IK, RSF1, PM20D2, HNRNPH3, SRSF4, MEMO1,
NOC2L, TAF15, SAPCD2, DPYD, SNUPN, RNF214, KDM1B, ZNF830, TCEA2, NUDCD1, PHLDB2, ECT2, PRPF8, LMO7, FAT1, BMP2K, PEAK1, SRSF9, SCRIB, BAG1, EIF3I, ELOA, IGBP1C, CHD1, SAFB,
NSMCE3, TGOLN2, PCIF1, CSNK1A1, ESCO1, YBX3, INCENP, PPWD1, MYO9B, ETS1, KBTBD4, RAB5IF, SNRNP200, MLANA, SNIP1, TDP1, APOBEC3F, CDC6, CENPC, EIF5A, PNKD, FAS, SKA3, ARL6IP6, GAS2L3,
PPIL2, YEATS2, E2F4, TRERF1, CENPF, PIGK, BTF3, BANF1, CPSF7, STARD13, SEH1L, CAVIN2, WDR76, KRT17, ULBP2, PRPF38B, ISCU, MIER1, ROCK2, PCNT, ZNF185, ISY1, VEZF1, DIAPH3, NEB,
FLNC, ANLN, DDB2, MT2A, SUB1, PPP3CB, CHD6, TUBGCP5, CDH11, NSRP1, EMSY, CT45A5, TUT1, CAP1, MTMR10, STAT5B, BRD4, SLBP, RFC1, CCDC9B, ZFP91, NEDD1, SRFBP1, MOCS2, DHRS2,
APRT, RIC8A, CENPV, TBC1D22B, ZNF512, CSRP2, DNMT1, RNPS1, MCRIP1, PKP2, USP34, CC2D1A, CUL7, ARHGEF1, SDHAF4, TOPORS, HRNR, TOP3A, EP300, NSD2, PWP1, ADGRF5, EIPR1, SOX11, SNRPC,
UGGT2, AQR, BRIX1, SPTBN1, YY1, UBA52, MBD3, NEO1, ARAP3, CDC42EP1, CCDC61, AGFG1, MYBL1, TENT4B, TJP2, SMU1, EMC10, ZFHX3, ANKRD13A, UTP23, USP16, MAEA, LAMA4, ARNT, XPO5,
ZNF638, MCM3, BCAM, BUB3, FADS3, HNRNPD, NPAT, RCOR1, PALM2AKAP2, NACC1, H2AC8, MTO1, ILF2, DNAJB14, S100A7A, CTU1, RBM4B, CDC42EP3, TAF10, ADAMTS1, MAFF, RBMX, ULBP3, ATAD3C, GPATCH8,
RC3H2, MT-ND5, SCAI, NOM1, NSMCE4A, RNASEH2B, CRYZL1, PHPT1, CTBP2, JRK, SORT1, NFU1, TFAP4, CASP3, FLOT1, RRS1, SAP30BP, RPS9, UBIAD1, PLEKHO2, TIMM21, PLAUR, TIMP3, ANXA3, NASP,
ZFAND2B, H2AC4, NCAPH, NUCLEOLIN, QSER1, SMTN, NOL10, GUSB, EZH2, JUND, SLC37A4, ZNF787, NCAPH2, USP14, HYOU1, SLC4A1AP, MTMR1, UBA2, ECSIT, LRTM3, TRAPPC10, MTF2, KRR1, DDX46, PSMG1,
PUM3, NSMAF, SUPT16H, ARHGAP29, NOL7, BLTP3A, TRIM27, CPSF3, RTF2, R3HCC1, SELENOH, GPC6, TYMS, ATAD3A, PLCH1, CHSY1, MACIR, PROSER2, KYAT3, ATIC, PCCA, RLIM, SIN3A, RSL24D1, ISYNA1,
CWC25, CFAP97, PIGT, NAPRT, SMARCA4, FKBP8, THOC5, PTMA, SNRPF, SCAF4, RALY, MTX1, RAB11FIP1, ERI1, SEPTIN10, PRPF6, CREBBP, PPP2R3A, INPP5B, SPAG8, HLA-DRA, PCGF2, TAF8, CWC27, RXRB,
NELFB, BOD1L2, AFG3L2, PKN1, LLGL1, APIP, CUTA, TDP2, MSH2, PIKFYVE, HMGB1, XAB2, ZNHIT2, CENPU, MRPS27, EXOSC9, RUNX1, DHX29, ZBTB44, HNRNPA1L2, CD99, CASC3, GTF2F1, NUDT15, RBM27,
FAM117B, ZNF24, ING5, HNRNPR, AGPAT3, CARM1, ASAP1, USP6, ARNT2, PEG10, SPIN1, POLD1, FBL, SNRPD1, TOR4A, ACO2, SPOUT1, NEXN, LGALS7B, ZNF503, KANSL2, NPM1, ZHX3, ALYREF, BABAM1,
TNRC6A, MAML2, DCAF13, SLC29A1, CSTA, SETSIP, KIF4B, CAP2, CT45A7, EFTUD2, CDCA7L, CCAR2, POLR3H, SDAD1, NOD1, RPP30, BLMH, WDR36, CALR3, RNASEH1, WRNIP1, USP7, DUSP11, ATAD2, ZNF148,
ATP13A3, HELLS, GRWD1, MAP2K7, MRPL42, H1-2, ZNF106, TWSG1, SSBP4, CEP72, PRRC2C, MDH1, WIZ, ZFC3H1, CCDC97, CTSC, CAD, GPR158, NFYB, CT45A2, THOC6, DNAJC8, IFRD2, POLDIP3, TNC,
NR2F6, BOD1L1, FOXK2, RBM38, DDX47, HNRNPA1L3, NUP50, CCDC59, CHAF1B, MTA3, ESPL1, PSMG2, POLR1G, EDF1, PNISR, PIGA, UNC13D, NEK7, CDC42SE2, CD44, RNASEH2C, SMARCA1, PAXX, POMK, SPAG5,
CIRBP, SPEG, TEKT4, MAT2A, PACSIN3, MAZ, RAVER1, ABCB11, PTK7, KDM1A, NCAPD3, RHOA, RCN2, PRP4K, SUZ12, NONO, SARS2, MSL1, FAM76B, CRTC3, OR6C65, RANBP9, BOD1, HNRNPUL1, PURA,
LIMD2, EPS15L1, ATAD3B, H2AC18, CADM4, RAD21, PWWP2A, NEDD4, SNRNP27, CT45A10, NUDT3, MRPL14, ZKSCAN8, HMGN1, GFM2, WDR91, ING1, MS4A14, MCM7, DCUN1D5, ITSN2, PLRG1, EXOSC6, SRSF7, PARP1,
ECI2, ZNF316, GNL2, DYNC2I1, HMGN5, ZNF414, COXFA4, TLN2, ZC3H18, SDC1, MED6, MORC3, MEN1, CEP135, CMTR1, RBMX2, PPP4R3A, POGLUT1, ACYP2, ZCCHC4, ADNP, ASH2L, MEAF6, CDCA8, CCDC86,
CIAO2B, ADCY3, PAXBP1, RRP7BP, PAWR, ELOF1, HEATR6, GNG12, H3-3A, ANP32A, UQCRB, COPS8, CD274, SAE1, CEP76, PPM1B, MPP2, AKT3, ABRAXAS1, LY6K, UAP1, HNRNPH1, YES1, PAPOLG, DIMT1,
KRT14, NFIB, H2BC5, SPRED2, RNF169, MED16, SLC7A1, SF3B5, PBK, HDAC3, ARHGEF26, RASEF, RFC2, RRM1, SPG7, ELOVL2, EPS8L2, PTPN11, SLC5A3, ZNF280D, ALCAM, MORC2, ZFAND6, PSIP1, HNRNPA1,
MBOAT2, PFDN6, KAT7, KLHDC9, WDR5, COL12A1, PLK1, ANP32CP, LDB1, MCM4, APOBEC3G, CPNE2, H2BC26, RBM14-RBM4, RAD54L2, MRPL45, PURB, LIG1, EBNA1BP2, POU3F3, EPHA3, GABPA, RBM42, RTF1, CCDC124,
TERF2, KIF23, RMI1, NRGN, DEK, UPF3A, SNW1, ALKBH8, UCKL1, MYO1D, MMP1, ARHGEF12, RAB43, NFIX, RP9, SMARCC1, LZTS2, ARHGEF17, HNRNPM, FAR1, PGM2, UTP18, ERBIN, ITGB8, BLM,
CYLD, PKM, MKI67, EML5, RAD18, ROCK1, ADK, APOBEC3H, SMNDC1, NCF2, CCN2, H1-0, DDX10, RBBP4, UBE2G2, RNGTT, FAM76A, CBX1, CHD3, PRKACA, SRSF10, FAM107B, RBPJ
